# RUNX3 (RUNX family transcription factor 3)

Organism: Homo sapiens
Source: ChEA3 tissue library, skin
Content: genes co-expressed with the factor in samples of this tissue

Co-expressed genes (300):
SOX10, ST3GAL4, TNFRSF14, CYCSP35, HRH2, SDC3, SFTPC, MMP17, STK33P1, CTAGE7P, RP11-334E6.2, OR8B5P, EIF4BP9, AC073055.2, TMCC2, FGF18, CYGB, RP11-43P5.1, MFSD12, CORO7, HMG20B, MYADML, CABLES1, AC138517.6, RP11-113I24.1,
MYOG, GPR85, CITED1, KCNAB2, TTYH2, RNASEH2B, ZNF491, BMF, CCL3, RP1-292B18.1, CHST5, CYB561A3, MSC, SRRM3, WDR81, SSTR4, UBTFL9, GMPR, MAP3K11, CLCN7, RP11-93O17.2, FAM53B, ZPLD1, BCDIN3D, PDGFA,
SLC12A7, TUBB4A, RP4-673D20.6, PAK3, FERMT3, MLPH, DCUN1D3, AMDHD2, SLC23A2, HAGH, VSTM2B, EFR3B, GPAT4, CYP27A1, LZTS1, HPCAL1, MBP, CDRT4, CACNA1E, PPM1N, GPR143, ABR, CTSD, TAMALIN, RP11-240G22.1,
THEMIS, ITPKB, RPGRIP1, ELAVL3, FGF8, TIMM50, DSTNP1, GRM3, PARP10, PSD2, STXBP1, MTHFD2P1, TRIM63, CAPN3, FOXD3, IRF4, RP11-28B23.1, NINJ1, TEKTIP1, ABCD1, UNC93B1, MLANA, PIK3CD, TPCN2, VAMP2,
CTSF, TYRP1, IL17D, FBXL15, RNPEPL1, RP5-994D16.11, NRROS, DIPK1C, PAK5, RP11-473P24.2, LGALS3BP, TBC1D16, DOC2B, HRK, A2M, ADH6, RPL21P120, SENP2, WNT3, RENBP, SLC6A8, FBXL17, SLC1A4, MICAL1, SULT1A1,
LGI3, KRTAP21-1, NOL4, GARNL3, GIPC3, RP11-403P17.5, TBC1D7, LGALS3, FAM107A, PCDH17, KIT, PTGIR, NHLRC4, DPP7, PCNX2, C16orf54, COA6, TBX2, DOK2, RP11-160N1.8, MIMS2, FAM178B, AP000358.5, UAP1L1, VAT1,
PLP1, HMGN1P14, LNP1, KIAA0930, SLC5A10, EMX2, LIMD2, NSG1, PNMA6A, CELF4, HSF4, PCDHGC3, AGPAT2, PPP1R37, BATF, ATP1A1, SNX8, LLPAC-136A2.1, OR7C1, TRPV2, DPP6, KAT8, RHOXF2B, ACP5, P2RX7,
HLA-E, RNF144A, CDK2, GBP1P1, RABEP2, SGK1, BBC3, TBC1D17, CRYL1, RPP25, GOLGA7B, BCL2A1, SCUBE1, MVP, KIAA1210, ZSCAN4, CHRM1, MRPL44, CNKSR2, STAT5A, ASB2, TSC22D4, USF2, BACE2, MC1R,
TTYH3, SNCA, NRTN, MON1B, GYPC, SCARB1, TMEM140, STAT6, GPR137B, RP11-261B23.1, BAHCC1, USF1, CBX3P7, QPCT, SORT1, TRIB2, SLITRK1, CD47, DUSP4, DSTYK, RTN4RL1, HINT3, YPEL3, C8G, RASGEF1C,
ARHGAP45, GJA3, TPP1, LYPD4, CTD-2062F14.2, TYR, CTSZ, LRRC37A, CELF2, CACNA1A, FAM78A, CEMP1, ZNF578, ASPNAT, GPR35, PSAP, HOXD1, PAX3, RPS3AP46, LYPLA2P3, ANKRD13D, SLC37A1, TRBV24-1, RP11-494O16.3, PIR,
C19orf12, RP11-566K11.2, PMEL, ARPC1B, ABCB5, CCDC154, EML3, RAPGEF1, MYO9B, FBXW5, ARID5A, DUSP15, AC026248.1, HOXD4, USP9YP15, VGLL4, AHDC1, ALX1, SLC6A17, PLA2G15, FMNL3, PDCD6, PLOD3, ATP6V0A1, FNDC10,
DNAJA4, AP5Z1, SERPINF1, CDC42SE1, CTSLP2, HEXA, OCA2, FIZ1, RPS6KA2, RGL2, HAUS5, PLEKHM2, SEPTIN2P1, KLLN, AP5B1, AC087499.4, RP11-666A8.11, GNG7, RHOQP2, KCNJ3, ARRDC2, PLXNB1, RP11-726G1.1, FARP2, SEMA4C
